Organism: Homo sapiens
Source: Rat Genome Database disease ontology annotations
Evidence codes: EXP inferred from experiment

Genes annotated directly (4):
- RIGI (RNA sensor RIG-I): EXP from CTD PMID:25780039
- TLR7 (toll like receptor 7): EXP from CTD PMID:22916010
- LGMN (legumain): EXP from CTD PMID:22916010
- PLD2 (phospholipase D2): EXP from CTD PMID:25065577

Further genes annotated to more specific terms (144):
IRF5 TREX1 DDX60 MX2 IRF7 NOS2 CXCL10 TRIM22 PLSCR1 SAMD9 OAS1 CASP1 OAS3 IL17A IL1B CCL2 CD8A APOL6 PTGS2 BTK CCL28 EIF2AK2 IL21 SERPING1 IFIT3
OAS2 IFIH1 ABO TOR1B MX1 PIK3CG KLRK1 TNFAIP6 HERC5 IL2 CD40 TDRD7 NCR1 CFTR IFI27 TLR3 IL32 TSLP SAA1 CRP CR2 PPIA RNASEL IL10 KIR3DS1
ZCCHC2 AICDA HLA-G SIGLEC1 CCL5 PRF1 IL15RA NRG1 TNFSF10 IL12B CCL11 IL22 XIST MAP3K8 SCO2 PTPN11 CD14 IL18 DUOX1 CD274 LYST LAMP3 STAT2 FAM157A GBP1
RIPK3 IL1A IFITM3 CD28 IFIT1 CLK1 SLC22A8 TNFRSF1A MIR146A CXCL1 CCL8 HERC6 IL33 ATF3 IL15 CXCL2 XAF1 MARCO PARP12 IFIT5 CD86 TREM1 IFI6 TMPRSS2 HLA-DRB1
OASL UGCG IL6 MMP9 IL1RN CDKN1B IL17RA FOXP2 ATM EGR1 LY6E SON IFI44L TMPRSS11D TMPRSS4 HBB IFI44 MIR21 ISG15 ACE2 CD80 IDO1 TLR2 RSAD2 NOS1
CAT IFIT2 DUOX2 IL27 IFI35 RTP4 IL4 CD209 UBE2L6 MAVS IL13 CSF2 CCR5 STAT1 PLAC8 MAPK8 C3 SFTPD TNF

Disease: Orthomyxoviridae Infections
Virus diseases caused by the ORTHOMYXOVIRIDAE.
Identifier: DOID:9001499
Synonyms: Orthomyxoviridae Infection; Orthomyxoviridae infectious disease; Orthomyxovirus Infection; Orthomyxovirus Infections
Parent terms: is a RNA Virus Infections
Child terms with annotated genes: influenza (145)
